Organism: Homo sapiens
Source: Harmonizome dataset Pathway Commons Protein-Protein Interactions
Set type: interacting protein
Association: protein-protein associations from low-throughput or high-throughput protein-protein interaction data
Measurement: association by data aggregation

Genes (11):
EEF1A1, PRKCA, KIF5A, LRIF1, SLC44A1, POLA2, GAPDH, C11orf68, QARS, GOLM1, RASSF1

Gene list: KCNE3
potassium channel, voltage gated subfamily E regulatory beta subunit 3. Voltage-gated potassium (Kv) channels represent the most complex class of voltage-gated ion channels from both functional and structural standpoints. Their diverse functions include regulating neurotransmitter release, heart rate, insulin secretion, neuronal excitability, epithelial electrolyte transport, smooth muscle contraction, and cell volume. This gene encodes a member of the potassium channel, voltage-gated, isk-related subfamily. This member is a type I membrane protein, and a beta subunit that assembles with a potassium channel alpha-subunit to modulate the gating kinetics and enhance stability of the multimeric complex. This gene is prominently expressed in the kidney. A missense mutation in this gene is associated with hypokalemic periodic paralysis. [provided by RefSeq, Jul 2008] (NCBI Entrez Gene Database, 10008)
Link: http://www.ncbi.nlm.nih.gov/gene/10008
